Gene set: FBXO31
Species: Homo sapiens
Database: Harmonizome dataset Pathway Commons Protein-Protein Interactions
Description: F-box protein 31. This gene is a member of the F-box family. Members are classified into three classes according to the substrate interaction domain, FBW for WD40 repeats, FBL for leucing-rich repeats, and FBXO for other domains. This protein, classified into the last category because of the lack of a recognizable substrate binding domain, has been proposed to be a component of the SCF ubiquitination complex. It is thought to bind and recruit substrate for ubiquitination and degradation. This protein may have a role in regulating the cell cycle as well as dendrite growth and neuronal migration. Alternative splicing results in multiple transcript variants. [provided by RefSeq, Sep 2013] (NCBI Entrez Gene Database, 79791)
Link: http://www.ncbi.nlm.nih.gov/gene/79791
Set type: interacting protein
Association: protein-protein associations from low-throughput or high-throughput protein-protein interaction data
Measurement: association by data aggregation

Genes (10):
- ATM (ATM serine/threonine kinase)
- CCND1 (cyclin D1)
- COPS5 (COP9 signalosome subunit 5)
- CUL1 (cullin 1)
- HNF4A (hepatocyte nuclear factor 4 alpha)
- MAP2K6 (mitogen-activated protein kinase kinase 6)
- NRF1 (nuclear respiratory factor 1)
- PARD6A (par-6 family cell polarity regulator alpha)
- RBX1 (ring-box 1)
- SKP1 (S-phase kinase associated protein 1)
